GO Molecular Function Annotations 2023
Organism: Homo sapiens
Source: Harmonizome
curated annotations of genes with molecular functions

## peptide-serine-alpha-N-acetyltransferase activity
Catalysis of the reaction: acetyl-CoA + N-terminal L-serine in peptide = CoA + N-acetyl-L-serine-peptide. (Gene Ontology, GO_1990189)
Genes: NAA10, NAA11, NAA40

## 5'-3' RNA exonuclease activity
Catalysis of the sequential cleavage of mononucleotides from a free 5' terminus of an RNA molecule. (Gene Ontology, GO_0004534)
Genes: CPSF3, DCP2, XRN1, XRN2

## calcium- and calmodulin-responsive adenylate cyclase activity
Catalysis of the reaction: ATP = 3',5'-cyclic AMP + diphosphate, stimulated by calcium-bound calmodulin. (Gene Ontology, GO_0008294)
Genes: ADCY1, ADCY8

## adenylate cyclase inhibitor activity
Decreases the activity of the enzyme that catalyzes the reaction: ATP = 3',5'-cyclic AMP + diphosphate. (Gene Ontology, GO_0010855)
Genes: ADGRV1, GRM7

## single-stranded DNA 5'-3' DNA exonuclease activity
Catalysis of the sequential cleavage of nucleotides (such as mononucleotides or dinucleotides) from a free 5' terminus of a single-stranded DNA molecule. (Gene Ontology, GO_0045145)
Genes: EXO1, EXO5, MGME1, PLD3, PLD4

## N-acylneuraminate-9-phosphatase activity
Catalysis of the reaction: N-acylneuraminate 9-phosphate + H2O = N-acylneuraminate + phosphate. (Gene Ontology, GO_0050124)
Genes: NANP

## GDP-fucose transmembrane transporter activity
Genes: SLC35C1, SLC35D1, SLC35D2

## histone H2A deubiquitinase activity
Genes: MYSM1, RNF2, USP16, USP51

## methylmalonate-semialdehyde dehydrogenase (acylating) activity
Catalysis of the reaction: 2-methyl-3-oxopropanoate + CoA + NAD+ = propanoyl-CoA + CO2 + NADH + H+. (Gene Ontology, GO_0004491)
Genes: ALDH6A1

## malonate-semialdehyde dehydrogenase (acetylating) activity
Catalysis of the reaction: 3-oxopropanoate + CoA + NADP+ = acetyl-CoA + CO2 + NADPH + H+. (Gene Ontology, GO_0018478)
Genes: ALDH6A1

## aminobutyraldehyde dehydrogenase activity
Catalysis of the reaction: 4-aminobutanal + NAD+ + H2O = 4-aminobutanoate + NADH + 2 H+. (Gene Ontology, GO_0019145)
Genes: ALDH1A1, ALDH9A1

## cadmium ion transmembrane transporter activity
Catalysis of the transfer of cadmium (Cd) ions from one side of a membrane to the other. (Gene Ontology, GO_0015086)
Genes: SLC11A1, SLC11A2, SLC39A14

## CMP-N-acetylneuraminate transmembrane transporter activity
Catalysis of the transfer of a CMP-N-acetylneuraminate from one side of the membrane to the other. (Gene Ontology, GO_0005456)
Genes: SLC35A1

## acyl carnitine transmembrane transporter activity
Enables the directed movement of acyl carnitine across a membrane. Acyl carnitine is the condensation product of a carboxylic acid and carnitine and is the transport form for a fatty acid crossing the mitochondrial membrane. (Gene Ontology, GO_0015227)
Genes: SLC25A20, SLC25A29

## 3-hydroxy-2-methylbutyryl-CoA dehydrogenase activity
Catalysis of the reaction: NAD+ + 2-methyl-3-hydroxybutyryl-CoA = NADH + H+ + 2-methylaceto-acetyl-CoA. (Gene Ontology, GO_0047015)
Genes: HSD17B10

## histone H2B deubiquitinase activity
Genes: USP22, USP49

## dopamine neurotransmitter receptor activity, coupled via Gi/Go
Combining with the neurotransmitter dopamine and activating adenylate cyclase via coupling to Gi/Go to initiate a change in cell activity. (Gene Ontology, GO_0001591)
Genes: DRD2, DRD3, DRD4

## RNA trimethylguanosine synthase activity
Catalysis of two successive methyl transfer reactions from AdoMet to the N-2 atom of guanosine, thereby converting 7-methylguanosine in an RNA cap to 2,2,7 trimethylguanosine. (Gene Ontology, GO_0071164)
Genes: TGS1

## RNA NAD-cap (NAD-forming) hydrolase activity
Genes: DXO

## galactose 3-O-sulfotransferase activity
Catalysis of the reaction: N-acetyllactosamine + 3'-phosphoadenosine 5'-phosphosulfate = 3-sulfo-N-acetyllactosamine + adenosine 3',5'-bisphosphate. N-acetyllactosamine residues are found in a number of different carbohydrate types. N-acetyllactosamine can also be written as Gal-beta-(1,4)-GlcNAc. (Gene Ontology, GO_0050694)
Genes: GAL3ST1, GAL3ST3, GAL3ST4

## medium-chain fatty acid omega-hydroxylase activity
Genes: CYP4A22

## pyruvate dehydrogenase (acetyl-transferring) activity
Catalysis of the reaction: pyruvate + lipoamide = S-acetyldihydrolipoamide + CO2. (Gene Ontology, GO_0004739)
Genes: PDHA1, PDHA2, PDHB

## serine-pyruvate transaminase activity
Catalysis of the reaction: L-serine + pyruvate = 3-hydroxypyruvate + L-alanine. (Gene Ontology, GO_0004760)
Genes: AGXT

## calcium-dependent protein kinase C activity
Catalysis of the reaction: ATP + a protein = ADP + a phosphoprotein. This reaction requires diacylglycerol and calcium. (Gene Ontology, GO_0004698)
Genes: CCL3, PRKCA

## high-affinity L-arginine transmembrane transporter activity
Catalysis of the transfer of arginine from one side of a membrane to the other. In high-affinity transport the transporter is able to bind the solute even if it is only present at very low concentrations. (Gene Ontology, GO_0005289)
Genes: SLC25A29

## L-phenylalanine transmembrane transporter activity
Genes: SLC16A10, SLC43A2

## testosterone dehydrogenase (NAD+) activity
Catalysis of the reaction: testosterone + NAD+ = androst-4-ene-3,17-dione + NADH. (Gene Ontology, GO_0047035)
Genes: DHRS9, HSD17B10, HSD17B2

## histone H2AQ104 methyltransferase activity
Catalysis of the reaction: S-adenosyl-L-methionine + (histone)-glutamine = S-adenosyl-L-homocysteine + (histone)-N5-methyl-glutamine. (Gene Ontology, GO_1990259)
Genes: FBL, FBLL1

## G protein-coupled adenosine receptor activity
Combining with adenosine and transmitting the signal across the membrane by activating an associated G-protein; promotes the exchange of GDP for GTP on the alpha subunit of a heterotrimeric G-protein complex. (Gene Ontology, GO_0001609)
Genes: ADORA1, ADORA2A, ADORA3

## mRNA (N6-adenosine)-methyltransferase activity
Genes: METTL14, METTL16, METTL3

